Organism: Saccharomyces cerevisiae S288C
Source: Alliance of Genome Resources disease annotations
Evidence codes: IEA electronic annotation

Associated genes (2):
- RPL18A (60S ribosomal protein eL18 RPL18A): implicated via orthology, IEA based on RPL18 (Hsa)
- RPL18B (60S ribosomal protein eL18 RPL18B): implicated via orthology, IEA based on RPL18 (Hsa)

Disease: Diamond-Blackfan anemia 18
A Diamond-Blackfan anemia that has material basis in heterozygous mutation in the RPL18 gene on chromosome 19q13.33.
Identifier: DOID:0111896
Synonyms: DBA18; RPL18-RELATED CONDITION; RPL18-related Diamond-Blackfan anemia
Parent terms: is a autosomal dominant disease; is a Diamond-Blackfan anemia
